Organism: Homo sapiens
Source: ChEA3, ARCHS4 co-expression library
Content: the 300 genes whose expression follows the factor's most closely across public RNA-seq samples

Co-expressed genes (300):
HMGB3P17 MTAPP2 PCDHB1 KRT18P47 ZNF26 SPAG11A PGBD4 TRIM72 HNRNPA1P54 ZBTB8B ALG14 CA5A SHOX CCDC122 GDPGP1 ZNF891 FAM221A CACNA1A ZNF793 CNR2 PDZD7 TMEM266 ZNF99 ZBTB8A ZNF70
RBM22P2 PDE11A SPATA17 RILPL1 PPARA NPFFR1 ZNF713 BTBD7P1 ZNF688 KIR3DX1 TLCD2 HTN1 ZNF556 MYO3B MTHFD2P1 SLC35E3 METTL21A RXFP4 ZNF320 RPS6KA5 ZNF774 MCF2L2 PCDHA4 SUZ12P1 BCDIN3D
ZNF100 ZSWIM1 GTF2IRD2 TCF23 MARVELD3 MORN3 HMGN1P14 CFAP69 CA5B AP4S1 ZNF506 TRIM73 ZNF431 TRIM41 ASB3 TSLIG3C SHISA9 ADAMTSL3 PCNX2 TMEM212 WTIP ADAM32 USP8 GPR85 GEMIN6
SCLY ZNF383 ORC4 MPV17L CLN5 ZNF66 ERCC4 U2AF2 RHD ZC3H8 PKD1L2 MYLK3 ZNF527 SPATA6L OPHN1 PPIL6 INTU ATXN7L3 ZNF333 AFMID FAM228B HCAR1 WDPCP CDKL1 ZNF850
LRRC37A GANAB ISY1-RAB43 CYSLTR1 HERC2P8 CCDC30 CEP43 HERC2P5 TFAP4 MARVELD2 FAM227A SPATA4 KCNV1 ACOT11 ZNF426 RAB1B PPIAL4G MOGAT3 UPF1 FSIP2 GPLD1 OLA1P3 AP1M1 TCEANC2 NUCB1
RPAP2 MINK1 SCUBE1 ZNF554 NDUFV3 SCAND2P LRRC57 MGAT4C SLITRK5 SZRD1 PDGFA ZNF665 ACBD7 HELB PPP5D1P APH1A EMX2 NMNAT1 ASPA TPH2 ZNF562 BCAS4 FBXO48 LINC02210 TRMT9B
PLD5 RPS3AP46 KIF6 SLC25A45 ZDHHC15 ZNF445 BAG6 OR7D2 GSTO2 RNFT2 SDF4 ZNF124 FRK HNRNPA1P40 MOGS RAB35 ZNF716 INO80C TOGARAM2 TMEM192 P2RX5-TAX1BP3 C5AR2 XPNPEP3 SLC60A2P1 ATP1A4
PRKCSH TTC7B PRRC2A SLC25A16 CNKSR3 PIAS2 SRD5A1 TRAF7 PPP1R9B SLC9A4 NEK5 ZNF382 ZNF557 XKR9 ZNF519 ABCC9 ZNF8 CCNB3P1 FAM124A GNB2 NUGGC MYO15A ZNF785 SMG5 DNAL1
PPP6R1 ODF2L FLII AGO3 RPLP0P2 CATSPERG NACC1 ZNF414 MIPOL1 P4HB TTC39C ZNF37BP DCUN1D3 GALR1 SRGAP1 NFE2L1 MTND1P10 ZNF674 CCDC125 DMAC2L ARF3 SEC61A1 GLB1L3 EIF4G1 SFI1
HINFP LRRC59 ZBTB20 NOP9 SULT1A1 PRDM5 LIPH PDE4C COL28A1 SH2D3A NAALADL2 MTO1 TEX9 ARID3A WDR1 RPSAP48 KCNG4 CCDC38 LRRC74B LASP1 PBX2 HYKK PRPF19 ASTN2 SPIRE2
ZBTB25 KLHL33 NELFB ZNF829 ZNF419 ZNF470 TSLIG1 PTPA PXMP4 CFAP92 AKT1 ZNF969P CYP46A1 CHMP4B INPPL1 SYT14 CAPNS1 TCTN1 PSPN RNASEH2B NMTRS-TGA3-1 IGHD1-1 IGHD1-14 IGHD1-20 IGHD1-26
IGHD1-7 IGHD1OR15-1A IGHD1OR15-1B IGHD2-21 IGHD4-11 IGHD4-17 IGHD4-23 IGHD4-4 IGHD4OR15-4A IGHD4OR15-4B IGHD5-12 IGHD5-18 IGHD5-24 IGHD5-5 IGHD5OR15-5A IGHD5OR15-5B IGHD6-13 IGHD6-19 IGHD6-25 IGHD6-6 IGHD7-27 IGHVIII-22-2 TRBD1 TRDD1 TRDD2

Transcription factor: ZNF268 (zinc finger protein 268)
